microRNA set: IP6K3
Species: Homo sapiens
Database: miEAA, miRTarBase mature

microRNAs (6):
- hsa-miR-30d-5p
- hsa-miR-30a-5p
- hsa-miR-330-5p
- hsa-miR-30e-5p
- hsa-miR-30c-5p
- hsa-miR-30b-5p
